Organism: Homo sapiens
Source: Alliance of Genome Resources disease annotations
Evidence codes: IAGP association of genotype and phenotype

Associated genes (1):
- NR6A1 (nuclear receptor subfamily 6 group A member 1): implicated, IAGP

Disease: oculovertebral syndrome
A syndrome characterized by variable expressivity of uveal coloboma, often associated with other ocular abnormalities, and missing vertebrae in the thoracic and/or lumber spine that has material basis in heterozygous mutation in the NR6A1 gene on chromosome 9q33.
Identifier: DOID:0070822
Synonyms: OVS
Parent terms: is a autosomal dominant disease; is a syndrome; is a Musculoskeletal Abnormalities; is a Eye Abnormalities
